Compound: zolpidem
Species: Homo sapiens
Database: DSigDB
Evidence: approved drug, ChEMBL activity

Targets (1):
- HSD17B10 (hydroxysteroid 17-beta dehydrogenase 10): Potency 31622.8 nM
